purine nucleobase biosynthetic process
Xenopus laevis, Gene Ontology annotations

The chemical reactions and pathways resulting in the formation of purine nucleobases, one of the two classes of nitrogen-containing ring compounds found in DNA and RNA, which include adenine and guanine.

Identifier: GO:0009113
Synonyms: purine base anabolism; purine base biosynthesis; purine base biosynthetic process; purine base formation; purine base synthesis
Parent terms: is a purine nucleobase metabolic process; is a nucleobase biosynthetic process; is a purine-containing compound biosynthetic process
Child terms with annotated genes: purine nucleobase salvage (1); adenine biosynthetic process (1)
Aspect: biological process
Evidence codes: IEA electronic annotation

Genes annotated directly (3):
- gart.L (phosphoribosylglycinamide formyltransferase, phosphoribosylglycinamide synthetase, phosphoribosylaminoimidazole synthetase L homeolog): acts upstream of or within, IEA
- ppat.L (phosphoribosyl pyrophosphate amidotransferase L homeolog): acts upstream of or within, IEA
- ppat.S (phosphoribosyl pyrophosphate amidotransferase S homeolog): acts upstream of or within, IEA

Further genes annotated to more specific terms (1):
aprt.L
